Organism: Gallus gallus
Source: Gene Ontology annotations
Aspect: molecular function
Further genes annotated only to more specific terms: 393
Evidence codes: IBA biological aspect of ancestor; IEA electronic annotation; ISS sequence or structural similarity

Genes annotated directly (1):
- MMACHC (methylmalonic aciduria (cobalamin deficiency) cblC type, with homocystinuria): enables, IEA; ISS

Genes annotated directly: enables, IEA (163):
A0A8V0XJF1, A0A8V0XVS8, A0A8V0YDY7, A0A8V0YJR7, A0A8V0YTD1, A0A8V0ZCC3, A0A8V0ZX43, ACOX1, ACOX2, ADH1C, ADH6, ADHFE1, ADI1, AIFM1, AIFM2, AIFM3, AKR1A1, AKR1B1, AKR1B10, AKR1D1, AKR1E2, AKR7A2, ALDH18A1, ALDH1A1, ALDH1A2,
ALDH1A3, ALDH1L2, ALDH2, ALDH3A2, ALDH3B1, ALDH3B2, ALDH4A1, ALDH5A1, ALDH6A1, ALDH7A1, ALDH8A1, ALDH9A1, ALOX15B, ALOX5, AOX1, AOX2, ASPDH, BBOX1, CRYL1, CRYZ, CRYZL1, CYB561, CYB561A3, CYB561D2, CYB5R2,
CYB5R4, CYBB, CYBRD1, CYGB, CYTB, DCT, DHFR, DLD, DPYD, DUOX1, EHHADH, EPX, ERO1A, ETFDH, F5, FADS1, FADS2, FADS6, FASN, FDXR, FRRS1, GBE, GFER, GFUS, GLUD2,
GMPR2, GSR, GSTK1, GSTO2, HADH, HADHA, HAO1, HAO2, HEPH, HEPHL1, HIBADH, IL4I1, IMPDH2, KDM1A, KDM1B, KDM4B, LDHA, LDHB, LOC121106957, LOC124417312, LOC418170, LOC423119, LOC427775, LOC428851, LOC770996,
LOXL4, MAOA, MAOB, MDH1, MDH2, MECR, MT-CO2, MT-CYB, MTRR, NDUFS1, NDUFV2, NNT, NOS1, NOS2, NOS3, NOX1, NOX3, NOX4, NOX5, NQO2, OXNAD1, PAOX, PCMTD2, PIPOX, POR,
PPOX, PRCP, PRDX1, PRDX3, PRDX4, PRDX6, PTGR1, PTGR2, PXDN, PYCR1, PYROXD1, QSOX1, QSOX2, RNLS, RRM2, RRM2B, RTN4IP1, SCD, SCD5, SDHA, SDHB, SMOX, SORD, SQOR, SUOX,
TMLHE, TP53I3, TPO, TXNRD1, TXNRD2, TXNRD3, TYR, TYRP1, UEVLD, VAT1, VAT1L, XDH, ZADH2

Genes annotated directly: enables, IEA; IBA (5):
- CP (ceruloplasmin)
- IYD (iodotyrosine deiodinase)
- NDOR1
- LOC424430 (quinone oxidoreductase-like 2)
- LOC112529965 (NADH-cytochrome b5 reductase-like)

Genes annotated directly: enables, IBA (16):
- LOC101748539 (uncharacterized LOC101748539)
- RDH8L2 (retinol dehydrogenase 8 like 2)
- CYP51A1 (cytochrome P450 family 51 subfamily A member 1)
- HSD11B1L (hydroxysteroid 11-beta dehydrogenase 1 like)
- BDH1B (3-hydroxybutyrate dehydrogenase 1B)
- UQCRFS1 (ubiquinol-cytochrome c reductase, Rieske iron-sulfur polypeptide 1)
- RDH8L1 (retinol dehydrogenase 8 like 1)
- LOC415664 (uncharacterized oxidoreductase-like)
- LOC100857820 (uncharacterized LOC100857820)
- LOC101751434 (all-trans-retinol 13,14-reductase-like)
- HSD17B12 (hydroxysteroid (17-beta) dehydrogenase 12)
- LOC415661 (uncharacterized oxidoreductase-like)
- LOC101751691 (D-beta-hydroxybutyrate dehydrogenase, mitochondrial-like)
- SELENOF (selenoprotein F)
- SELENOM (selenoprotein M)
- DHRS13 (dehydrogenase/reductase 13)

GO term: oxidoreductase activity
Catalysis of an oxidation-reduction (redox) reaction, a reversible chemical reaction in which the oxidation state of an atom or atoms within a molecule is altered. One substrate acts as a hydrogen or electron donor and becomes oxidized, while the other acts as hydrogen or electron acceptor and becomes reduced.
Identifier: GO:0016491
Synonyms: redox activity
Parent terms: is a catalytic activity
Child terms with annotated genes: monooxygenase activity (83); steroid dehydrogenase activity (19); oxidoreductase activity, acting on CH-OH group of donors (109); oxidoreductase activity, acting on the CH-CH group of donors (51); oxidoreductase activity, acting on the CH-NH2 group of donors (21); oxidoreductase activity, acting on the CH-NH group of donors (22); oxidoreductase activity, acting on NAD(P)H (52); oxidoreductase activity, acting on other nitrogenous compounds as donors (9); oxidoreductase activity, acting on a sulfur group of donors (48); oxidoreductase activity, acting on a heme group of donors (5); oxidoreductase activity, acting on diphenols and related substances as donors (4); oxidoreductase activity, acting on peroxide as acceptor (35); oxidoreductase activity, acting on single donors with incorporation of molecular oxygen (17); oxidoreductase activity, acting on paired donors, with incorporation or reduction of molecular oxygen (149); oxidoreductase activity, acting on superoxide radicals as acceptor (6); oxidoreductase activity, acting on metal ions (14); oxidoreductase activity, acting on CH or CH2 groups (9); oxidoreductase activity, acting on iron-sulfur proteins as donors (2); oxidoreductase activity, acting on the aldehyde or oxo group of donors (30); oxidoreductase activity, acting on phosphorus or arsenic in donors (1); oxidoreductase activity, acting on X-H and Y-H to form an X-Y bond (5); dioxygenase activity (72); transmembrane monodehydroascorbate reductase activity (2)
